# gga-miR-455-3p

Organism: Gallus gallus
Source: miRDB v6.0
Method: targets predicted by MirTarget, scored from 50 to 100; a score above 80 is most likely real

Predicted targets, score 80 to 90 (64):
- ACCSL (1-aminocyclopropane-1-carboxylate synthase homolog (inactive) like)
- AGPAT1 (1-acylglycerol-3-phosphate O-acyltransferase 1)
- AHI1 (Abelson helper integration site 1)
- AQP3 (aquaporin 3)
- ARMH3 (armadillo like helical domain containing 3)
- ARMH4 (armadillo like helical domain containing 4)
- ATRN (attractin)
- BMP7 (bone morphogenetic protein 7)
- BMPER (BMP binding endothelial regulator)
- CAMKMT (calmodulin-lysine N-methyltransferase)
- CCDC43 (coiled-coil domain containing 43)
- CCNJL (cyclin J-like)
- CHD2 (chromodomain helicase DNA binding protein 2)
- CPEB3 (cytoplasmic polyadenylation element binding protein 3)
- EMG1 (EMG1, N1-specific pseudouridine methyltransferase)
- EPHA10 (EPH receptor A10)
- EXOC6B (exocyst complex component 6B)
- FAM3B (family with sequence similarity 3 member B)
- FBXL17 (F-box and leucine rich repeat protein 17)
- FNBP1L (formin binding protein 1 like)
- GABPA (GA binding protein transcription factor alpha subunit)
- GPSM2 (G protein signaling modulator 2)
- HIPK3 (homeodomain interacting protein kinase 3)
- HOMER2 (homer scaffolding protein 2)
- HTRA1 (HtrA serine peptidase 1)
- KATNB1 (katanin regulatory subunit B1)
- KIF3C (kinesin family member 3C)
- KLF6 (Kruppel like factor 6)
- LARP1B (La ribonucleoprotein domain family member 1B)
- LMX1B (LIM homeobox transcription factor 1 beta)
- MANEAL (mannosidase endo-alpha like)
- MAP3K9 (mitogen-activated protein kinase kinase kinase 9)
- METTL21A (methyltransferase like 21A)
- NEO1 (neogenin 1)
- NKD1 (naked cuticle homolog 1)
- NTNG1 (netrin G1)
- ORC5 (origin recognition complex subunit 5)
- P2RY12 (purinergic receptor P2Y12)
- PCDH9 (protocadherin 9)
- PELI3 (pellino E3 ubiquitin protein ligase family member 3)
- PICK1 (protein interacting with PRKCA 1)
- PLEKHA1 (pleckstrin homology domain containing A1)
- PTRF (polymerase I and transcript release factor)
- RAB35 (RAB35, member RAS oncogene family)
- RAB8B (RAB8B, member RAS oncogene family)
- RLF (rearranged L-myc fusion)
- RNF26 (ring finger protein 26)
- RNF6 (ring finger protein 6)
- ROCK2 (Rho associated coiled-coil containing protein kinase 2)
- SDC1 (syndecan 1)
- SLC6A15 (solute carrier family 6 member 15)
- SRF (serum response factor)
- STK39 (serine/threonine kinase 39)
- TMEM259 (transmembrane protein 259)
- TMOD3 (tropomodulin 3)
- TNIP2 (TNFAIP3 interacting protein 2)
- TRAPPC2 (trafficking protein particle complex 2)
- TRMT44 (tRNA methyltransferase 44 homolog (S. cerevisiae))
- TTL (tubulin tyrosine ligase)
- VHL (von Hippel-Lindau tumor suppressor)
- VSNL1 (visinin like 1)
- WASF3 (WASP family member 3)
- WDR33 (WD repeat domain 33)
- ZXDC (ZXD family zinc finger C)

Predicted targets, score 90 to 100 (22):
API5 BDNF CEP112 CPSF3 DPM1 DYNC1LI2 EIF4G3 KCNAB1 MAN1A1 MAP3K2 MOSPD1 NGF PGS1 PLIN2 RAN RAPGEF2 UNKL USP9 VCAN VGLL4 XKR6 YWHAE

Transcript models since retired from RefSeq, score 80 or more (35):
- XM_015278050
- XM_015294520
- XM_417326
- XM_426190
- XM_015286152
- XM_015295973
- XM_015281943
- XM_015290718
- XM_015281947
- XM_015295976
- XM_015291112
- XM_015281944
- XM_015280584
- XM_015294519
- XM_015284703
- XM_015286063
- XM_004946457
- XM_015280586
- XM_015281946
- XM_015281945
- XM_015299146
- XM_015278958
- XM_015290365
- XM_015276045
- XM_015293116
- XM_015279041
- XM_015290364
- XM_015295982
- XM_015278051
- XM_015280093
- XM_420892
- XM_015286149
- XM_015295979
- XM_015286151
- XM_015286154
